Organism: Schizosaccharomyces pombe
Source: Gene Ontology annotations
Aspect: biological process
Evidence codes: IBA biological aspect of ancestor; IDA direct assay; IEA electronic annotation; IMP mutant phenotype

Genes annotated directly (6):
- cbs2 (protein kinase activator): involved in, IBA
- cgs1 (cAMP-dependent protein kinase regulatory subunit Cgs1): involved in, IDA PMID:21869531
- fbp1 (fructose-1,6-bisphosphatase Fbp1): involved in, IMP PMID:2157626; IDA PMID:2558974
- reg1 (protein phosphatase regulatory subunit Reg1): involved in, IBA
- sds23 (protein sds23): involved in, IMP PMID:19371376; IEA; IBA
- ssp1 (calcium/calmodulin-dependent (CaMKK) protein kinase Ssp1): involved in, IMP PMID:19371376; IBA; IEA

GO term: cellular response to glucose starvation
Any process that results in a change in state or activity of a cell (in terms of movement, secretion, enzyme production, gene expression, etc.) as a result of deprivation of glucose.
Identifier: GO:0042149
Parent terms: is a cellular response to starvation
